# ceramide cholinephosphotransferase activity (GO:0047493)

Organism: Mus musculus
Source: miEAA, GO Annotations indirect mature

microRNAs (53):
mmu-miR-1912-3p mmu-miR-212-5p mmu-miR-10a-5p mmu-miR-431-5p mmu-miR-709 mmu-miR-339-5p mmu-miR-3110-5p mmu-miR-466i-3p mmu-miR-1192 mmu-miR-1199-5p mmu-miR-329-3p mmu-miR-804 mmu-miR-1896 mmu-miR-3087-3p mmu-miR-302b-3p mmu-miR-3082-5p mmu-miR-298-5p mmu-miR-129-5p mmu-miR-694 mmu-miR-1981-5p mmu-miR-1955-3p mmu-miR-124-3p mmu-miR-466n-3p mmu-miR-5135 mmu-miR-3470b
mmu-miR-706 mmu-miR-665-3p mmu-miR-292a-5p mmu-miR-291a-3p mmu-miR-295-3p mmu-miR-742-3p mmu-miR-5125 mmu-miR-3572-3p mmu-miR-450b-5p mmu-miR-105 mmu-miR-876-5p mmu-miR-302a-3p mmu-miR-302d-3p mmu-miR-3089-5p mmu-miR-362-3p mmu-miR-290a-5p mmu-miR-495-3p mmu-miR-1971 mmu-miR-466q mmu-miR-692 mmu-miR-759 mmu-miR-294-3p mmu-miR-669e-5p mmu-miR-30e-5p mmu-miR-690
mmu-miR-3065-5p mmu-miR-10b-5p mmu-miR-1195
